Phenotype: tracheal metamere 4
Species: Drosophila melanogaster
Database: FlyBase phenotype annotations (phenotypic class, or the anatomical structure affected)
Description: Segmental unit of the tracheal system that is mainly found in abdominal segment 2.
Identifier: FBbt:00005029
Synonyms: Tr4
Parent terms: is a dorsal ectoderm derivative; is a abdominal tracheal metamere
Child terms with annotated genes: embryonic/larval dorsal tracheal branch 4 (3); embryonic/larval ganglionic tracheal branch 4 (2)

Genes whose perturbation gives this phenotype (1):
- bnl (branchless): bnl<00857> (embryonic stage) PMID:8978613

Further genes annotated to more specific terms (4):
esg, Sec5, tkv, unpg
